Factor: zag-1 (Zinc finger E-box-binding homeobox protein zag-1)
Organism: Caenorhabditis elegans
Source: ChIP-Atlas target genes
Method: ChIP-seq peaks within 1 kb of the transcription start site, averaged over public experiments; at most 1,000 genes are listed

Genes ranked by mean peak score (1000):
C55C3.8, C26H9A.3, Y57G11C.8, Y80D4G.2, F39E9.14, clec-9, srv-21, Y62E10A.3, rpl-3, cdc-48.1, ZK1248.17, H41C03.3, frm-5.2, K08D8.6, K08D8.1, trf-2, srz-32, egg-5, Y57G11C.1130, tasp-1, rnf-113, K01G5.10, sre-47, rpl-35, rps-20,
ekl-4, spcs-3, K12H4.5, K12H4.3, rpl-15, K11H12.8, K11H12.1, clc-23, srh-246, fbxa-75, K12H4.6, Y51B9A.5, T27A8.7, iff-2, F54C9.14, ins-39, rpl-18A, Y17G9B.5, tag-340, nhl-2, cyc-2.1, Y8A9A.2, ZK1053.2, C06A1.6, fbxb-58,
rpl-12, lin-54, let-70, klc-1, atg-7, ska-3, rps-12, tba-1, cox-5B, serp-1.1, mog-4, clec-47, mrck-1, cka-2, set-21, rpl-7A, rps-3A, ifet-1, T13G4.4, rgs-8.2, bet-2, tub-2, Y71G12A.5, puf-9, atat-2,
asp-19, cox-6B, nduc-2, Y71H2AM.20, rps-28, rgs-8.1, Y41D4B.4, his-37, C50F4.6, ugt-24, C49A9.6, sms-2, sec-61.G, F32D8.13, eef-1A.2, eelo-2, pfd-1, F01G4.6, tra-3, dld-1, nspg-9, set-16, drr-2, drap-1, arr-1,
K08E7.8, nrde-2, atad-3, rpl-11.2, mig-5, cct-1, str-52, srbc-20, Y105E8A.14, Y39E4B.6, dpy-23, F32D8.7, dhhc-3, K08F11.1, Y71A12B.12, hsp-1, unc-108, C53C11.4, cox-5A, cct-7, T10B5.4, otub-2, epn-1, ZC506.1, Y47H10A.4,
ntl-2.1, Y1A5A.1, C36E8.6, mtm-3, F58D5.5, scpl-3, cpt-2, F13C5.2, C08F8.9, srd-43, Y105C5A.1272, Y105C5A.1268, spc-1, icd-2, eat-16, clec-196, chd-7, rpa-2, nlp-4, F59C6.18, tim-1, Y75B8A.23, F28C10.3, pdhk-2, T26A8.4,
pdtf-1, F09C8.2, prp-19, emb-1, K10D2.5, W09C5.12, rps-19, hsr-9, mdt-26, ift-43, fut-3, cnk-1, Y18D10A.4, imp-2, enpl-1, T28B8.1, F37C4.6, nhr-48, nfki-1, sdz-19, vps-32.1, icd-1, C56C10.7, pqn-51, K11D12.14,
wip-1, larp-1, mdt-19, apb-1, snr-4, rab-18, par-2, kbp-4, Y39B6A.43, trap-3, sec-61.B, jtr-1, Y77E11A.7, zfp-3, egl-3, rps-16, mut-15, fib-1, malt-1, ceh-38, vig-1, lin-66, T28B11.1, mcrs-1, atp-1,
vha-8, C17H12.2, hmgs-1, eef-2, clsp-1, F25B4.4, gpap-1, scpr-1, M02F4.2, K11D2.4, kin-29, trap-2, sym-4, ile-2, wapl-1, ntl-11, htz-1, cebp-1, syd-2, seip-1, sec-15, cct-8, Y55F3AR.2, C28G1.2, swp-1,
rpl-23, Y87G2A.18, Y87G2A.1, mek-5, C37A2.8, T13C5.6, C14F11.7, uggt-1, fust-1, ins-13, F17E5.2, hsp-90, C47E8.4, C47E8.11, nra-2, lin-53, rps-24, C43G2.3, rab-7, mex-1, W03C9.5, fbxl-2, plrg-1, cbp-1, hlh-11,
col-72, wshc-2, npr-23, crh-2, meic-1, supr-1, dnj-28, T24B8.3, snrp-40.1, F08G12.3, vps-39, mrps-7, Y57G11C.3, unc-80, Y59A8B.24, rps-15, rfc-4, eef-1A.1, bag-1, F36A2.9, unc-76, F22F7.7, hsp-3, C15H9.5, met-1,
C43E11.12, eel-1, cdk-7, F37F2.2, rbc-2, ndua-8, Y54F10AM.15, vps-25, eef-1G, ctf-4, unc-115, fkh-7, C04A11.5, tbb-2, F46H5.2, rab-14, nipi-3, sucl-1, unc-85, ttc-7, klp-6, ddp-1, set-4, par-5, gpb-1,
M117.3, F44E5.17, C03A3.2, F54F2.6, rpl-41.2, rpl-41.1, gnrr-1, F08G2.5, rgef-1, mans-3, atf-6, gmps-1, cap-2, tag-30, let-92, ech-2, vps-51, lin-35, glit-1, dnj-14, C34C12.8, zip-2, rpl-37A, bop-1, sqd-1,
ife-3, Y97E10AR.1, B0348.10, B0284.3, rpn-3, hsp-110, usp-4, npp-14, cel-1, rps-23, dpm-3, eif-2Bgamma, his-62, his-61, din-1, rgs-6, hrpk-1, mec-6, egl-21, F48G7.4, miz-1, lgc-26, snt-4, set-26, jhdm-1,
tsr-2, F57G12.1, myrf-1, lin-59, F37C4.5, F55C7.2, brc-1, acs-19, W02B3.3, tos-1, wwp-1, ugt-50, pde-4, eat-6, Y62F5A.12, K10C3.4, pir-2, C53H9.4, H05C05.2, unc-14, C04B4.6, egas-1, tba-2, pqn-39, C47B2.2,
maco-1, clu-1, prp-40, mig-38, F40F11.3, swsn-7, Y62H9A.7, C04A2.15, xbp-1, epg-7, top-2, npp-3, nduf-2.2, dlc-1, pole-3, apa-2, gsa-1, daf-14, lgg-2, ccb-1, Y39G10AR.11, F44E7.4, K01A2.10, rab-5, nmat-2,
nhr-1, myrf-2, eif-3.C, hsp-12.3, F38E11.9, haf-3, agt-2, F57A10.2, F09E5.3, rpl-22, ify-1, try-6, ndk-1, cert-1, F22D3.4, mep-1, vha-12, mrpl-28, hex-3, fbxb-85, tmie-1, acy-1, unc-119, unc-11, vps-60,
hlh-30, Y23H5B.3, F41E6.15, C27C12.4, C27C12.1, T28D9.11, T28D9.1, rps-15A, polh-1, F02E9.5, let-526, atx-2, atp-3, Y57G11C.22, F27C1.2, ecps-1, szy-20, ben-1, C18E9.5, tbc-18, dnj-13, F54D5.9, gex-3, txdc-9, popl-1,
mrps-17, hsp-60, Y22D7AL.10, hat-1, gst-27, gst-26, M03C11.3, ttll-4, fic-1, ubql-1, pdi-3, W05H12.4, C01A2.1, taf-12, ppm-1.A, ints-8, cmk-1, B0511.11, gpa-7, ubc-6, mlk-1, dnj-9, aka-1, aak-2, F53C11.5,
unc-32, grk-1, F22F1.3, mnk-1, lfi-1, C18B2.4, prp-8, bath-42, W06H8.6, tre-1, dad-1, gpr-158, zag-1, pafo-1, nra-3, M7.8, cmtr-1, attf-2, F09G2.2, mdl-1, daf-19, T10B10.4, cept-2, hrpf-1, gpc-2,
tmed-10, dlk-1, chmp-7, fdx-2, Y73F8A.26, vha-15, hif-1, F59A6.11, rpms-1, Y34D9A.8, cnnm-2, R04E5.9, sur-5, twf-2, act-4, lam-1, W03F8.4, F33H2.3, vps-45, set-25, Y54G2A.26, ppm-2, lin-9, his-24, egl-17,
ftt-2, egl-30, spr-1, spat-3, snap-1, gei-4, W09G10.9, sld-2, larp-5, rocf-1, rbf-1, pqn-71, C06A6.2, pde-6, czw-1, Y95B8A.6, F20D12.12, hrg-1, sor-3, aipl-1, Y48G10A.2, K02F2.5, nac-3, lin-28, crt-1,
mrpl-15, asb-2, B0205.9, lin-46, R186.8, R186.3, ccar-1, rpl-5, col-38, dcp-66, arrd-19, F35F10.1, cox-6A, F13C5.1, tmem-107, rps-26, dpsm-1, tag-294, nhr-49, lec-3, srt-28, C24B9.3, tax-6, sco-1, nhr-14,
C01F1.6, rml-4, Y54F10AR.1, W02D3.4, W02D3.13, acr-12, fmo-2, F55C5.17, enu-3.1, smrd-1, F36A2.7, mig-17, C09E7.7, rps-10, tmem-39, wee-1.3, snf-7, rpl-31, mrp-2, Y53C12A.6, Y53C12A.11, sac-2, F53A3.7, spas-1, vhp-1,
rund-1, rsp-6, C33H5.13, srbc-3, slrp-1, fbxa-90, efl-1, ZC204.13, Y41D4A.6, Y41D4A.4, dpm-1, F56C9.10, fbxa-221, syf-2, K04G7.1, F19C6.2, cgh-1, C07H6.9, sap-140, Y94H6A.3, R11.4, lmp-1, F07H5.13, lgg-1, csp-2,
maph-1.1, num-1, Y43F8B.2, nhr-47, dnj-19, unc-57, rsp-2, rsp-1, kin-20, unc-18, rps-21, rpl-6, pcaf-1, dnbp-1, mab-10, vha-1, sqv-3, cox-4, col-181, abts-1, sdha-1, mai-1, irld-1, gpd-2, unc-116,
unc-1, vdac-1, R05G6.5, unc-16, rbd-1, prx-1, gob-1, dnsn-1, cnb-1, bmy-1, ZK1098.12, T23F6.3, F55C10.5, F53C3.6, F09E5.11, C24H12.4, mgrn-1, klp-11, F20C5.11, vps-36, abcf-2, T27E9.2, R13A5.7, F48A11.4, mrps-21,
jmjd-1.2, F48C1.3, F29B9.11, glr-6, rsl-24D1, sri-5, rsr-1, F17C11.4, C14A11.9, ric-3, ahcy-1, tram-1, rps-17, rpl-14, pqn-70, npp-8, msa-1, mrpl-55, mrpl-12, mdt-27, lin-7, imb-3, hint-3, Y54G11A.9, Y54G11A.17,
elof-1, Y39A1A.22, Y39A1A.21, Y39A1A.20, C24F3.2, unc-112, nkb-3, atp-2, C34E10.12, C34E10.10, fipr-17, Y48A6B.3, tpan-1, Y44A6D.1, unc-60, madd-3, lec-1, H18N23.2, F53E2.2, wve-1, ubq-2, immt-1, frg-1, ZK1010.2, Y57G11C.5,
R06C1.4, tomm-20, tbc-7, epc-1, Y111B2A.12, T01A4.9, F09E5.8, fzr-1, tba-7, nhr-40, klp-13, egl-4, ztf-7, vps-37, ufd-3, srpa-68, srh-16, ppat-1, pinn-1, mpk-2, mif-4, mai-2, ipla-6, imb-2, pkhm-2,
R05D7.2, F33H2.8, F16B12.6, C05C10.5, B0546.4, pigm-1, pde-2, pcyt-2.1, hmg-11, clec-140, adm-2, T05A7.6, B0491.6, spd-5, rpl-36A, nuo-1, npp-6, nbs-1, ZK154.6, C33A12.4, C33A12.3, C09H10.4, C09B7.2, hrg-13, daf-16,
pygl-1, mekk-3, hmg-1.2, haf-9, T23F11.2, ztf-9, nhr-255, nep-26, mdt-22, mdt-1.2, lin-23, col-85, clpp-1, cdc-6, acin-1, pan-1, vps-22, sym-3, rpl-38, ipla-2, ears-2, ahsa-1, Y71G12B.35, Y53F4B.9, Y53F4B.11,
Y43F8C.3, Y25C1A.8, T26G10.1, uncp-18, R05H5.3, D2096.7, C27F2.9, C01G10.7, nas-10, F35A5.8, upp-1, lin-14, rps-4, Y43B11AR.3, rcat-1, rpl-9, tent-5, lpd-7, lin-13, F32B4.5, phm-2, sek-4, jkk-1, F13H8.2, C05G5.7,
xnd-1, unc-58, unc-37, unc-24, unc-103, trm-1, tag-65, sta-1, srz-97, nol-10, mif-3, mev-1, mes-2, madf-11, lin-40, ints-2, eif-3.E, clec-57, ced-9, cec-5, ccz-1, akt-2, W04C9.4, T07C4.12, K09B11.4,
F13G3.10, wdr-37, B0511.17, nhr-3, Y43F4A.4, C01C4.3, tre-2, spe-15, apt-9, pola-1, pab-2, nhr-142, dhhc-14, Y47D3A.1, nrsn-1, F44E7.9, F02E9.7, ceh-20, ZK1290.5, osgn-1, suca-1, eif-3.B, sre-23, pghm-1, T14G11.1,
F44E5.4, Y55B1AR.2, T23G4.2, T23G4.127, mstr-1, swsn-3, sdc-2, rme-4, rde-2, pfd-6, nhr-32, lig-4, eor-2, akap-17A, clk-2, Y37F4.7, C07H6.2, fau-1, rpl-39, pak-2, ZK470.2, C45B11.9, C45B11.8, C26F1.3, ida-1,
elk-2, eef-1B.1, aco-2, dyci-1, ndrr-2, T10B5.3, kin-19, cyn-3, cye-1, aha-1, C25A1.15, rbr-2, epac-1, C55A6.10, C55A6.1, unc-33, ZK112.4, K09E9.4, unc-36, thk-1, sng-1, rpm-1, rpl-34, rad-51, ppm-1.H,
pod-2, mars-1, bcat-1, aex-3, aakg-5, W09B6.4, noca-2, F58B3.6, F26D11.1, F10D7.5, C03A3.1, zig-1, rgs-1, gfi-3, bud-31, M163.8, C46C2.2, mek-1, C33A11.2, C18B12.4, C16H3.3, pqn-87, phf-34, pfn-1, pccb-1,
mfsd-13.1, imb-1, cnt-1, F26A3.4, ddx-17, aip-1, mcm-3AP, F20D1.3, C04C11.25, lntl-1, vang-1, tns-1, tbc-14, snx-17, set-20, sar-1, Y24D9A.7, Y105C5A.1, lsm-6, hrpu-1, ceh-24, ufd-2, C37C3.9, C37C3.2, C37C3.18,
his-68, his-67, algn-10, alg-5, npp-18, lit-1, egl-27, sgt-1, klc-2, kin-14, btbd-10, ajm-1, pdi-6, ipla-3, gmeb-1, Y39G8B.2, fbxl-4, K07C5.3, K07C5.13, wdr-54, pdl-1, usp-14, clec-223, oac-12, ubxn-3
